Organism: Homo sapiens
Source: Alliance of Genome Resources disease annotations
Evidence codes: IAGP association of genotype and phenotype; IEA electronic annotation

Associated genes (2):
- IL4 (interleukin 4): marker via orthology, IEA based on Il4 (Rno)
- FLG (filaggrin): implicated, IAGP PMID:18637008

Disease: irritant dermatitis
A contact dermatitis that is characterized by a cutaneous inflammatory reaction to repeated contact with an irritant substance, friction, liquid, or adverse temperature that interacts with the skin and often has symptom erythema, edema, scaling, pain, pruritis, or burning sensation.
Identifier: DOID:2772
Synonyms: irritant contact dermatitis; irritant dermatitides; primary irritant dermatitides; primary irritant dermatitis
Parent terms: is a contact dermatitis
